Organism: Mus musculus
Source: TransmiR v3, literature

Activated microRNAs (13):
- mmu-mir-92a-1: PMID 24968297
- mmu-mir-3682: T cells, ChIP; PMID 36366818
- mmu-mir-19b-1: PMID 24968297
- mmu-mir-195: PMID 26676759
- mmu-mir-20a: feedback loop; PMID 24968297
- mmu-mir-497: PMID 26676759
- mmu-mir-320: RAW 264.7, ChIP, Luciferase reporter assay; PMID 34933640
- mmu-mir-19a: PMID 24968297
- mmu-mir-16-1: PMID 26676759
- mmu-mir-15a: PMID 26676759
- mmu-let-7a: PMID 26676759
- mmu-mir-18a: PMID 24968297
- mmu-mir-17: PMID 24968297

Repressed microRNAs (6):
- mmu-mir-144: embryonic stem cell-derived erythroid G1E cells, Luciferase reporter assay; B-lymphoma cells, ChIP, Luciferase reporter assay; PMID 33319407, 29284789
- mmu-mir-1929: MPC-5, ChIP, Luciferase reporter assay; PMID 34057794
- mmu-mir-200b: brain, ChIP, Luciferase reporter assay; PMID 34371139
- mmu-mir-23b: cerebral cortical cells, ChIP; PMID 34512173, 25781629
- mmu-mir-27b: PMID 25781629
- mmu-mir-451: embryonic stem cell-derived erythroid G1E cells, Luciferase reporter assay; B-lymphoma cells, ChIP, Luciferase reporter assay; PMID 33319407, 29284789

Regulated microRNAs, direction not stated (6):
- mmu-mir-141: PMID 19745813
- mmu-mir-200: PMID 19745813
- mmu-mir-290: PMID 19363475
- mmu-mir-294: PMID 19363475
- mmu-mir-295: PMID 19363475
- mmu-mir-429: PMID 19745813

Transcription factor: Myc (Myc proto-oncogene, bHLH transcription factor)
